# acromelic frontonasal dysostosis

Organism: Homo sapiens
Source: Rat Genome Database disease ontology annotations
Evidence codes: EXP inferred from experiment; IAGP association of genotype and phenotype

A dysostosis characterized by cranium bifidum, severe hypertelorism, median cleft lip and palate, nasal bifurcation, brachycephaly, large fontanelle, tibial hemimelia, preaxial polydactyly of the feet and brain malformations and that has material basis in heterozygous mutation in the ZSWIM6 gene on chromosome 5q12.

Genes annotated directly (1):
- ZSWIM6 (zinc finger SWIM-type containing 6): EXP from CTD; IAGP from OMIM; IAGP from ClinVar PMID:25741868; 1 more

Identifier: DOID:0060342
Synonyms: AFND; Toriello syndrome
Parent terms: is a autosomal dominant disease; is a Mandibulofacial Dysostosis
